short-chain fatty acid transmembrane transport
Bos taurus, Gene Ontology annotations

The directed movement of short-chain fatty acids into a cell or organelle. A short-chain fatty acid has an aliphatic tail containing fewer than 6 carbons.

Identifier: GO:0015913
Synonyms: short-chain fatty acid uptake
Parent terms: is a short-chain fatty acid transport; is a fatty acid transmembrane transport
Aspect: biological process
Evidence codes: ISS sequence or structural similarity

Genes annotated directly (1):
- SLC22A9 (solute carrier family 22 (organic anion transporter), member 9): involved in, ISS
